# actin cap

Organism: Rattus norvegicus
Source: Gene Ontology annotations
Aspect: cellular component
Evidence codes: ISO sequence orthology

Polarized accumulation of cytoskeletal proteins (including F-actin) and regulatory proteins in a cell. An example of this is the actin cap found in Saccharomyces cerevisiae.

Genes annotated directly: located in, ISO (4):
- Actr2 (actin related protein 2)
- Cald1 (caldesmon 1)
- Gsn (gelsolin)
- Wasl (WASP like actin nucleation promoting factor)

Identifier: GO:0030478
Parent terms: is a cellular anatomical structure; part of cortical actin cytoskeleton
